Disease: Kinesiophobia
Species: Homo sapiens
Database: DisGeNET, all sources
UMLS: C4285782
Class: Disease or Syndrome

Score below 0.1, mostly text-mined (14):
- TSKU (tsukushi, small leucine rich proteoglycan)
- ACLY (ATP citrate lyase)
- STS (steroid sulfatase)
- IL1B (interleukin 1 beta)
- KCNS1 (potassium voltage-gated channel modifier subfamily S member 1)
- NARS1 (asparaginyl-tRNA synthetase 1)
- CNTN3 (contactin 3)
- TNF (tumor necrosis factor)
- COPE (coat protein complex I subunit epsilon)
- CD2AP (CD2 associated protein)
- TSSK2 (testis specific serine kinase 2)
- PYCARD (PYD and CARD domain containing)
- TSSK1B (testis specific serine kinase 1B)
- SPNS1 (SPNS lysolipid transporter 1, lysophospholipid)
